Organism: Homo sapiens
Source: Enrichr library Cancer Cell Line Encyclopedia
Set type: genes highly expressed in a cancer cell line relative to other lines
Resource: https://portals.broadinstitute.org/ccle/home

Genes (142):
SEPTIN4 ACSM5 ADAMTS2 ADAMTS5 ADGRA2 ADGRE1 ATP6V1G3 AZIN2 B3GALT2 BMP5 C19orf12 C5orf58 CARMN CATSPERT CCDC102B CCDC34 CCNE1 CD14 CH25H CHODL CLIP3 CLUL1 CLXN COL14A1 COL5A3
CXCL6 CYS1 DIP2A DNAJB13 DNM3OS DPH3P1 DPT DPY19L1P1 DUSP15 EMILIN2 FAAP24 FAM133A FBLL1 FBLN2 FBXL21P FIBIN FMO2 FMO3 FOXS1 FRZB GATA5 GGT5 GNA14 GUCY1B1 HCRTR2
HDAC3 HHIPL2 HMGCLL1 HMGXB3 HOXC12 ICMT-DT IDO2 IL17B KANK4 KCNE4 LEFTY2 LINC00471 LINC00597 LINC00685 LINC01711 LOC100128098 LOC100287765 LOC100505555 LOC100505794 LOC100506161 LOC100506385 LOC100506798 LOC100507033 LOC100507520 LOC100507632
LOC339975 LOC386758 LOC643733 LOC728485 MALRD1 MYL10 NLGN4X NPY NR2E1 NXNL2 OLFM2 OR51E1 P4HA3 PCDHB9 PCDHGC3 PDE6A PDGFRB PFN4 PGF PLA2G7 PLCL1 POM121L9P POP4 PPEF1 PRDM6
PRR16 PRSS35 RASL12 RASSF9 RBP7 RNF14 ROS1 SBSPON SCARA5 SEC61A2 SHE SLC26A10P SLC27A6 SLC30A3 SLC6A16 SOX18 SRD5A2 SUGCT SUSD2 TMEM190 TRPC3 TRPC6 TSIX URI1 WDR13
ZFP28 ZNF189 ZNF287 ZNF354A ZNF441 ZNF442 ZNF470 ZNF471 ZNF483 ZNF527 ZNF565 ZNF568 ZNF569 ZNF582 ZNF71 ZNF793 ZNF829

Gene list: MDAMB157 BREAST
